# negative regulation of DNA-templated transcription

Organism: Schizosaccharomyces pombe
Source: Gene Ontology annotations
Aspect: biological process
Evidence codes: IDA direct assay; IEA electronic annotation; ISO sequence orthology; NAS non-traceable author statement

Any process that stops, prevents, or reduces the frequency, rate or extent of cellular DNA-templated transcription.

Genes annotated directly (5):
- cdc10 (DNA-binding transcription factor, MBF transcription factor complex subunit Cdc10): involved in, IDA (happens during mitotic cell cycle) PMID:8532516; IDA (happens during meiotic cell cycle) PMID:8532516
- ssn6 (transcriptional corepressor Ssn6): involved in, NAS PMID:15632072
- tos4 (transcription factor): involved in, ISO
- tup11 (transcriptional corepressor Tup11): involved in, NAS PMID:15632072
- tup12 (transcriptional corepressor Tup12): involved in, NAS PMID:15632072

Genes annotated directly: involved in, IEA (6):
hos2, sir2, set3, SPOM_SPBC16E9.15, swd3, snt1

Complexes and other annotated entities (1):
- CYP8-TUP11/12 corepressor complex: involved in, NAS PMID:15632072

Further genes annotated to more specific terms (61):
rep2, res2, alp13, scr1, SPOM_SPBC215.06C, pka1, prw1, loz1, gaf1, php4, ckb1, mks1, txl1, ncb2, tor1, dep1, fkh2, klf1, yox1, SPOM_SPCC18.03, fra1, ldb1, whi5, pst3, maf1,
git5, nrm1, tpx1, swc4, atf1, sep1, hif2, pst2, hip3, gpa2, cmk1, ntu2, csk1, nrd1, bye1, ntu1, cyr1, cph1, gsf1, SPOM_SPBC115.03, tra1, pat1, SPOM_SPAC26H5.09C, hst4, cph2,
clr6, cka1, chk1, sds3, cuf1, hhp2, pst1, fil1, lkh1, fep1, git11

Identifier: GO:0045892
Synonyms: down regulation of transcription, DNA-dependent; down-regulation of transcription, DNA-dependent; downregulation of transcription, DNA-dependent; negative regulation of cellular transcription, DNA-dependent; negative regulation of transcription, DNA-dependent; negative regulation of transcription, DNA-templated
Parent terms: is a regulation of DNA-templated transcription; is a negative regulation of RNA biosynthetic process
Regulates: negatively regulates DNA-templated transcription
Child terms with annotated genes: negative regulation of transcription by RNA polymerase II (62); negative regulation of transcription by RNA polymerase III (1); negative regulation of DNA-templated transcription, elongation (1); negative regulation of antisense RNA transcription (1)
